# HP_ABNORMAL_SEVENTH_CRANIAL_PHYSIOLOGY

Organism: Homo sapiens
Source: MSigDB 2026.2.Hs, Human Phenotype Ontology

Abnormal seventh cranial physiology. Abnormality of the seventh cranial nerve sometimes also referred to as the facial nerve. [https://orcid.org/0000-0002-0736-9199]

Members (187):
TTN TUBB3 PEX14 REL POMT2 SUFU ITPR1 NEFL SLC52A3 MYPN UBA1 PABPN1 GJC2 TWNK PLXND1 TCIRG1 BTNL2 TPM2 BCL11A PUF60 POLG SHMT2 CTNNB1 HOXB1 PEX6
NOD2 BIN1 ADA2 PEX26 KLHL41 SUCLA2 RRM1 MTMR2 PIK3CA TFAP2A LARGE1 ASAH1 PEX10 PEX1 DES COL12A1 CHCHD10 FKRP NEB CHRNE COL6A1 RYR1 DMPK COL6A2 VCP
ACTA1 SQSTM1 TOR1A HK1 CHKB GFPT1 TRPV4 MPZ TERT LRP4 KBTBD13 COL13A1 MYH7 SPEG KIF1B DPAGT1 SRPX2 CHRNA1 CNTNAP1 SUPT16H SPTBN4 SNX10 TPM3 ADNP ANKH
GNE SMARCB1 PEX16 CLCN7 DNAJB6 YME1L1 RRM2B PEX11B XRCC2 KY MYMK EBF3 HLA-DRB1 TK2 EYA1 AMER1 TRIM32 MTRFR JPH1 SH3TC2 UBE2T GLE1 MYL2 COLQ GJA1
PI4KA PEX3 BAP1 TGFB1 ITPR3 ANTXR1 SLC52A2 SLC12A6 ALG14 TRAF7 BAG3 LAMB2 GSN LAMA2 CRPPA PTRH2 CHD7 GAN CRLF1 SELENON ALG2 ABCA1 ADCY6 MYMX SMO
POMT1 PEX12 OSTM1 LRP12 SCO2 MEGF10 FRG1 BMS1 NDC1 SOST CFL2 GMPPB FKTN DNM2 CAPN3 SLC19A3 ITGB4 LMOD3 UBA2 PLEC AKT1 CHRNB1 PEX13 POLG2 TFG
KMT2D ANO5 ZC4H2 ADGRG1 MTM1 NF2 SLC39A14 MTMR14 MGME1 SIX1 REV3L PEX19 TUBB6 SIX5 SYNE1 PEX2 SLC25A4 CRYAB NOTCH3 DLL4 SLC5A7 STAG2 XPO1 SEMA3E SMCHD1
LRP5 KLHL40 MUSK PEX5 SALL4 CHRND TOP3A SMARCE1 PDGFB BICRA SGCD PTDSS1

Exact source: HP:0010827
